GO term: transferrin receptor activity
Species: Macaca mulatta
Database: Gene Ontology annotations
Description: Combining selectively with transferrin, and delivering transferrin into the cell via endocytosis. Transferrin is a major iron carrier protein in vertebrates.
Identifier: GO:0004998
Parent terms: is a cargo receptor activity
Aspect: molecular function
Evidence codes: IBA biological aspect of ancestor; IEA electronic annotation

Genes annotated directly (2):
- TFR2 (transferrin receptor 2): enables, IBA; IEA
- TFRC (transferrin receptor): enables, IBA; IEA
